# PMC11356641__F4

Organism: Homo sapiens
Source: Harmonizome dataset PFOCR Pathway Figure Associations 2024
Set type: pathway
Association: protein-pathway associations extracted from figures in published literature
Measurement: association by literature curation

Signaling pathway involved in probiotics recognition (Pathway Figure Optical Character Recognition, )

Genes (11):
- TLR1 (toll like receptor 1)
- TAB2 (TGF-beta activated kinase 1 (MAP3K7) binding protein 2)
- TLR6 (toll like receptor 6)
- TLR2 (toll like receptor 2)
- IRAK1 (interleukin 1 receptor associated kinase 1)
- IRAK2 (interleukin 1 receptor associated kinase 2)
- IRAK4 (interleukin 1 receptor associated kinase 4)
- MYD88 (MYD88 innate immune signal transduction adaptor)
- TIRAP (TIR domain containing adaptor protein)
- TAB1 (TGF-beta activated kinase 1 (MAP3K7) binding protein 1)
- TRAF6 (TNF receptor associated factor 6)

Study: PMC11356641
Link: https://pfocr.wikipathways.org/figures/PMC11356641__F4.html
